negative regulation of heart rate (GO:0010459)
Mus musculus, miEAA, GO Annotations mature

microRNAs (1):
mmu-miR-26a-5p
